Organism: Aspergillus nidulans FGSC A4
Source: Gene Ontology annotations
Aspect: molecular function
Evidence codes: IBA biological aspect of ancestor; IEA electronic annotation

Genes annotated directly (1):
- ANIA_02008: enables, IBA; IEA

GO term: phosphatidylglycerophosphatase activity
Catalysis of the reaction: phosphatidylglycerophosphate + H2O = phosphatidylglycerol + phosphate.
Identifier: GO:0008962
Parent terms: is a phosphatase activity
